Gene set: Lung Injury_Lung Tissue_GSE1541
Species: Homo sapiens
Database: Harmonizome dataset GEO Signatures of Differentially Expressed Genes for Diseases
Study: GSE1541
Link: http://www.ncbi.nlm.nih.gov/geo/query/acc.cgi?acc=GSE1541
Set type: disease perturbation
Association: gene-disease associations by differential expression of gene following disease perturbation
Measurement: gene expression by microarray

Increased expression (300):
NNMT, TLK2, TPSAB1, SCUBE2, PRKCH, CHST11, DDX11, COL9A3, FJX1, GML, ZNF207, PRRG4, MYBPH, EIF4H, PCCB, CASP4, TMSB10, JAG2, POLR1B, ACTN3, VCAM1, SLCO4A1, ATP7A, AURKB, ALDH18A1,
DAPK3, XRCC6, MLF2, CFL1, SERPINB7, ITGB5, LILRB4, POLR1C, FUBP1, RAC3, RPLP1, ACHE, GNG5, SNX1, PMPCB, KIF6, CYP2A7, PRKAG1, GDAP1, ARF3, APOBEC3G, HR, HOXB3, GPR35, MAFG,
SHBG, OXA1L, TOR1A, SLC5A6, PDE1C, PCBD1, PPP1R8, ACTR1A, PMF1, MIP, FMOD, PPEF2, TGIF1, PIGL, SESN1, ACAA1, CA4, NMD3, CTNNA1, IMPDH1, PSME1, KYNU, PPME1, NFYC, FCGR2A,
PTDSS2, RAB36, DNAJC4, BCL2L1, PRODH2, LAMA2, EYA1, PATZ1, ANKRD11, DIAPH1, PKP3, MDH2, CHST10, ZNF135, CRYL1, MAGOH, FGF5, CCNA1, AGA, SF3A3, NDUFV2, CCDC40, GSR, RNF13, ADAM17,
MTMR11, EIF3D, IFNA17, INS, PAX8, GRM6, PSMD4, CDK7, JPT1, TROAP, SERPINA4, RNGTT, CHST3, GDF11, FCER1G, PALM, KCNK7, IL1A, GSTA1, SPI1, SULT4A1, OBP2A, UMOD, P2RY10, DNASE1L1,
TFE3, MYH9, DTNB, PSMB7, S100A6, PI4KB, TNPO2, CD44, HP1BP3, MBTPS1, DRAP1, SLC11A2, CCDC85B, FANCC, APEX1, ARFGEF1, NCK1, HCFC1, EIF2AK1, TUBA8, NEFM, NTRK3, PDHX, KIAA0319, FCGRT,
SULT1A1, CCHCR1, PREP, EPB41L3, DPF1, PKDREJ, RHBG, VRK2, DAP3, CLCNKB, UQCRQ, EIF4G1, AKR1C1, RXRA, B3GNT3, TOMM40, SCNN1B, EIF2B1, CALM3, CTNND1, RPL5, RNASEH1, AMPD2, ERCC3, SPARCL1,
ATP6V1G1, TMPRSS2, METTL13, FAM50B, HSPB2, FKBP4, CYTH1, AKR1B1, ERCC1, KIF22, XIST, PITPNB, GSTM3, RPS15, POLR2G, ARHGAP1, ST8SIA4, KCNAB2, EPHA1, CHRNG, ARHGEF4, SIGLEC1, COG2, SEC23A, FGF14,
LOXL2, EEF1A1, UNC119, FBP1, UBTF, TRAPPC3, OR2W1, IMPDH2, NME4, CD59, ARFRP1, PTPN11, SLC5A5, FADD, CCRL2, NONO, UTRN, ATP1A1, CNTNAP1, STYXL1, TMPRSS15, AMPH, SULT1B1, P2RX5, UBL4A,
MTX1, FAH, DDX18, PTPN9, RNFT1, DPYS, DFFA, AKR1C2, CSNK1G2, CPSF4, CACNA2D1, GCDH, ATF7, MRPS7, MMP26, VLDLR, TSPY1, RBM7, AQP7, CNOT9, SLC16A1, PLD2, RNASE2, GCLC, COX10,
SLC39A1, CSAG2, SLC1A6, GAL3ST1, LRCH4, SLC38A2, FOXO1, AP1G1, TFAM, CADPS, STX16, STRN4, TM4SF5, CDIPT, SLC38A5, TUBB4A, COL17A1, CRISP3, TM7SF2, HOXA3, LIF, TP53BP2, MVK, ABR, ANAPC1,
TBP, TINF2, SYNGR1, SEMA4F, CACNB1, TENT4A, SELENOT, SLC12A9, BRCC3, FRS3, SLCO1A2, PHKG2, FAIM2, ACP1, OXCT1, GLI3, NFRKB, PRDM8, KLC2, UBN1, GABRB2, A4GNT, MYBPC1, CSTF2, KPNA5

Decreased expression (300):
SGPP1, PPT1, PTEN, NEB, SLC12A5, STAG3L4, FPGT, HMGB3, SMCP, PNMA2, ALPI, UGT1A1, GLT8D1, GOLGA7, NDUFA8, RNF8, CTNNB1, LIPA, NOAZFP, RAB32, ZIC3, CA2, LRRFIP1, ATP6V1B2, BRD8,
PCNP, ZNF208, HS3ST2, EFEMP1, F8, CCR9, ATP6AP2, FSHR, CASK, OSR2, PAFAH1B1, MEST, HS3ST3B1, PPA2, CHMP2A, GALNT7, SDHB, BAG4, SNW1, PRKAR1A, ADAM28, SLC35A2, SLC28A1, ATP6V1C1, ARFGEF2,
GP1BA, UTP14A, MLX, CSNK1G3, SGCE, ITGA7, ZNF239, IMMT, METTL1, IRF6, SCARB2, ACAT1, RBMS3, PPP2R5A, PIGB, MATN3, SLC4A8, FXR1, TAS2R16, RBM8A, ALDH6A1, OCRL, TAF7, SERPINB6, ITPRID2,
GRM7, CREBL2, FHIT, SCPEP1, COX5A, TULP2, RPS6KC1, PAPSS1, DDX6, TRIP4, WIPF1, TXN2, MANBA, CSH1, FNTA, KRT85, CA1, CYB5R2, HTR3A, SFRP4, ITK, PAFAH2, GABRR2, CUTA, LOC51145,
HTR1D, NAALADL1, PCCA, PCF11, LAIR1, STAT3, CHGA, DECR1, AKR1C4, RTN3, CES2, TRAK2, STK38, CHRM5, CSTA, PXMP4, NOL3, FAM131A, RANBP17, DSG2, SNAPC3, ANXA7, TIMM9, PRPSAP1, IFNA10,
PPP3R1, AQP6, ME2, SAR1B, GTF3A, AMPD3, ZW10, CHPT1, CH25H, SLC19A1, COL9A2, FGF23, NARS1, MIPEP, ATF1, SH3GL3, DCAF7, C1RL, RAB1A, GRIK2, NKX6-1, PPP1R12B, STAT5A, IL5RA, RAB26,
EBAG9, ARID4A, CAVIN2, NTRK2, NRP1, APPBP2, MED23, AP3S1, HES1, VPS45, PEX11B, ZNF438, SNCB, IL18R1, BPHL, CALML5, OR12D2, DUT, PTPN3, ATRN, PTGIR, AKAP6, KRT37, LY6D, LYST,
MTRR, SERPINB1, FMO5, ASAH1, PPFIBP1, PCGF2, PNMA1, STIM1, TLE1, TEAD4, B3GALT5, MUTYH, RNF5, TGFB3, LAMB1, RYR3, GAL, MED4, WDR4, UTP20, NPTN, TRIM26, PRRG2, ZNF226, PEX12,
CALD1, SPAM1, MORF4L1, HLA-DRB5, APOH, ITGA10, REN, COX7A1, FKBP1A, TNKS, NYX, HSD17B11, C1QBP, RAPGEF3, AMT, U2AF2, PCDHB11, ANGPT2, KIR2DS2, VTI1B, APC, C7, RAD51B, CNPPD1, GABBR2,
ASH2L, ALDH5A1, CHRND, EXOSC10, DEFA6, ZNF24, PRSS12, CXXC4, NDUFS6, ELP1, NR2E3, APOA2, MSRB2, NSD1, SLC8A1, FOXJ2, KCNMB2, TAF7L, PEX19, PDGFD, CDKN1C, FZD3, TRPC4, BCL11B, PDCD2,
TERF2IP, APP, NOS1, PRKD1, RPGRIP1, SLC33A1, EEA1, SH3BP1, PEBP1, USPL1, PON2, PLCG2, ADH5, WFDC2, CHST6, ACSL3, PUM2, ZNF85, RREB1, ZNF142, IL2RB, NME2, VN1R1, EIF2B2, TIA1,
DHFR, BAZ2B, KIF15, MAP1A, CAPN7, PPP3CA, HOXC11, SON, CCNH, GSS, RGN, GAK, LEFTY1, GLRA1, SRD5A1, IL22RA1, SIGLEC6, SMARCA2, DCP1A, LGALS4, CCL15, KIFAP3, PPP2CB, RAD17, MATN2
